Organism: Homo sapiens
Source: MSigDB 2026.2.Hs, GO biological process

Members (11):
CACNG2, CACNG3, CACNG4, CACNG5, CACNG7, CACNG8, ITGB3, RDX, SHISA6, SLC12A5, ZDHHC2

Gene set: GOBP_POSTSYNAPTIC_NEUROTRANSMITTER_RECEPTOR_DIFFUSION_TRAPPING
postsynaptic neurotransmitter receptor diffusion trapping
Exact source: GO:0098970
